Gene list: commissure handedness defective WBPhenotype:0001767
Species: Caenorhabditis elegans
Database: WormEnrichr library Phenotypes WormBase 2018
Set type: genes associated with a phenotype

Genes (12):
- hmr-1 (Cadherin-related hmr-1)
- sax-3 (Protein sax-3)
- unc-73 (CRAL-TRIO domain-containing protein;DH domain-containing protein;Rho guanine nucleotide exchange factor 26;Triple functional domain protein)
- hst-2 (Heparan sulfate 2-O-sulfotransferase hst-2)
- hse-5 (D-glucuronyl C5-epimerase)
- spon-1 (Spondin-1)
- ina-1 (Integrin alpha ina-1)
- pst-1 (Adenosine 3'-phospho 5'-phosphosulfate transporter 1)
- hst-6 (Heparan-sulfate 6-O-sulfotransferase)
- rga-8 (Rho-GAP domain-containing protein)
- unc-71 (Disintegrin and metalloproteinase domain-containing protein unc-71)
- sdn-1 (Syndecan;putative syndecan)
